intracellular sodium ion homeostasis
Homo sapiens, Gene Ontology annotations

A homeostatic process involved in the maintenance of a steady state level of sodium ions within a cell.

Identifier: GO:0006883
Synonyms: cellular sodium ion homeostasis
Parent terms: is a intracellular monoatomic cation homeostasis; is a sodium ion homeostasis
Aspect: biological process
Evidence codes: IBA biological aspect of ancestor; IDA direct assay; IEA electronic annotation; ISS sequence or structural similarity; NAS non-traceable author statement

Genes annotated directly (18):
- ATP1A1 (ATPase Na+/K+ transporting subunit alpha 1): involved in, IDA PMID:10636900; IDA PMID:19542013; IBA; ISS; 1 more
- ATP1A2 (ATPase Na+/K+ transporting subunit alpha 2): involved in, IDA PMID:10636900; IBA
- ATP1A3 (ATPase Na+/K+ transporting subunit alpha 3): involved in, IDA PMID:10636900; IBA; IEA
- ATP1B1 (ATPase Na+/K+ transporting subunit beta 1): involved in, IDA PMID:10636900; IDA PMID:19542013; IBA; ISS
- ATP1B2 (ATPase Na+/K+ transporting subunit beta 2): involved in, IDA PMID:10636900; IDA PMID:19542013; IBA
- ATP1B3 (ATPase Na+/K+ transporting subunit beta 3): involved in, IDA PMID:10636900; IDA PMID:19542013; IBA
- CHP1 (calcineurin like EF-hand protein 1): involved in, IDA PMID:34108458; IDA PMID:35613257
- CHP2 (calcineurin like EF-hand protein 2): involved in, NAS PMID:34108458
- SCNN1A (sodium channel epithelial 1 subunit alpha): involved in, IDA PMID:16423824; IEA
- SCNN1B (sodium channel epithelial 1 subunit beta): involved in, IDA PMID:16423824; IEA
- SCNN1D (sodium channel epithelial 1 subunit delta): involved in, IDA PMID:16423824
- SCNN1G (sodium channel epithelial 1 subunit gamma): involved in, IDA PMID:16423824; IEA
- SLC12A2 (solute carrier family 12 member 2): acts upstream of or within, ISS (occurs in astrocyte of the cerebral cortex; occurs in cerebral cortex)
- SLC8A1 (solute carrier family 8 member A1): involved in, IDA PMID:1374913
- SLC9A1 (solute carrier family 9 member A1): involved in, IDA PMID:24840010; IDA PMID:34108458; NAS PMID:34108458
- SLC9A3 (solute carrier family 9 member A3): involved in, IDA PMID:35613257
- TESC (tescalcin): involved in, NAS PMID:34108458
- TMPRSS3 (transmembrane serine protease 3): acts upstream of or within, IDA PMID:12393794

Genes annotated directly: involved in, ISS (6):
FXYD1, FXYD3, FXYD4, FXYD5, FXYD6, FXYD7

Genes annotated directly: involved in, IBA (4):
ATP12A, ATP1A4, ATP4A, ATP4B

Complexes and other annotated entities (13):
- Sodium/proton exchanger complex, NHE1-CHP2 variant: involved in, NAS PMID:34108458
- Amiloride-sensitive sodium channel complex, delta-alpha-beta-gamma: involved in, IDA PMID:16423824
- Sodium:potassium-exchanging ATPase complex, FXYD1 variant: involved in, ISS
- Sodium:potassium-exchanging ATPase complex, FXYD3 variant: involved in, ISS
- Amiloride-sensitive sodium channel complex, alpha-beta-gamma: involved in, IDA PMID:16423824
- Sodium/proton exchanger complex, NHE1-CHP3 variant: involved in, NAS PMID:34108458
- Sodium:potassium-exchanging ATPase complex, FXYD7 variant: involved in, ISS
- Sodium:potassium-exchanging ATPase complex, FXYD5 variant: involved in, ISS
- Sodium/proton exchanger complex, NHE1-CHP1 variant: involved in, IDA PMID:34108458
- Sodium:potassium-exchanging ATPase complex, FXYD4 variant: involved in, ISS
- Amiloride-sensitive sodium channel complex, delta-beta-gamma: involved in, IDA PMID:16423824
- Sodium/proton exchanger complex, NHE3-CHP1 variant: involved in, IDA PMID:35613257
- Sodium:potassium-exchanging ATPase complex, FXYD6 variant: involved in, ISS
